GO term: clathrin adaptor complex
Species: Candida albicans SC5314
Database: Gene Ontology annotations
Description: A membrane coat adaptor complex that links clathrin to a membrane.
Identifier: GO:0030131
Parent terms: is a AP-type membrane coat adaptor complex; part of clathrin coat
Child terms with annotated genes: AP-1 adaptor complex (5); AP-2 adaptor complex (2)
Aspect: cellular component
Evidence codes: IEA electronic annotation

Genes annotated directly: part of, IEA (4):
- APM4 (Apm4p)
- CAALFM_C107590CA (uncharacterized protein)
- APM1 (Apm1p)
- CAALFM_C600430CA (uncharacterized protein)

Further genes annotated to more specific terms (4):
- APL1
- APL2 (Apl2p)
- APL4 (Apl4p)
- CAALFM_C200490WA (uncharacterized protein)
